Set: ryr2
Organism: Homo sapiens
Source: Harmonizome dataset GeneRIF Biological Term Annotations
Set type: biological term
Association: gene-biological term associations from literature-supported statements describing functions of genes
Measurement: association by literature curation
ryanodine receptor 2 (cardiac). This gene encodes a ryanodine receptor found in cardiac muscle sarcoplasmic reticulum. The encoded protein is one of the components of a calcium channel, composed of a tetramer of the ryanodine receptor proteins and a tetramer of FK506 binding protein 1B proteins, that supplies calcium to cardiac muscle. Mutations in this gene are associated with stress-induced polymorphic ventricular tachycardia and arrhythmogenic right ventricular dysplasia. [provided by RefSeq, Jul 2008] (NCBI Entrez Gene Database, 6262)

Genes (12):
PRKACA, CAMK2G, RYR1, FKBP1B, RYR3, PKP2, HRC, KCNH2, CAPN10, CASQ2, RYR2, MIR106B
